Organism: Caenorhabditis elegans
Source: WormEnrichr library PPI Hubs BioGRID 2018
Set type: interaction partners of the named gene

Genes (22):
- Y47D9A.1 (Nucleotidyl transferase domain-containing protein)
- F10E9.3 (uncharacterized protein)
- eef-1A.1 (Elongation factor 1-alpha)
- unc-43 (Calcium/calmodulin-dependent protein kinase II association-domain domain-containing protein;Calcium/calmodulin-dependent protein kinase type II)
- ccz-1 (Vacuolar fusion protein CCZ1 homolog)
- crim-1 (Cysteine-rich motor neuron 1 protein;Cysteine-rich motor neuron 1 protein-like)
- bub-3 (Mitotic checkpoint protein bub-3)
- F10D7.5 (NHR domain-containing protein;RING-type E3 ubiquitin transferase)
- asp-6 (Aspartic protease 6)
- rege-1 (Endoribonuclease rege-1)
- Y65B4A.7 (LIM zinc-binding domain-containing protein)
- tni-1 (Troponin I 1)
- tni-4 (Troponin I 4)
- tni-3 (Troponin I 3)
- asp-5 (Peptidase A1 domain-containing protein)
- sgt-1 (SGTA homodimerization domain-containing protein)
- C23F12.4 (LisH domain-containing protein)
- T19A5.3 (Atrophin-1 multi-domain protein;DUF148 domain-containing protein)
- unc-27 (Troponin I 2)
- txt-6 (transcellular chaperone signaling (x)cross tissue)
- Y39B6A.1 (Histidine-rich glycoprotein-like)
- D2063.1 (alcohol dehydrogenase)

Gene set: R02F11.1
